3'(2'),5'-bisphosphate nucleotidase activity
Canis lupus familiaris, Gene Ontology annotations

Catalysis of the reaction: adenosine 3',5'-bisphosphate + H2O = adenosine 5'-phosphate + phosphate.

Identifier: GO:0008441
Synonyms: 3'(2'),5' bisphosphate nucleotidase activity
Parent terms: is a nucleotidase activity
Aspect: molecular function
Evidence codes: IEA electronic annotation

Genes annotated directly (2):
- BPNT1 (3'(2'), 5'-bisphosphate nucleotidase 1): enables, IEA
- BPNT2 (3'(2'), 5'-bisphosphate nucleotidase 2): enables, IEA
